microRNA set: GGGGGAA
Species: Gallus gallus
Database: miEAA, miRBase Seed family mature

microRNAs (1):
- gga-miR-6625-5p
